Organism: Homo sapiens
Source: Gene Ontology annotations
Aspect: cellular component
Evidence codes: IBA biological aspect of ancestor; IDA direct assay; IEA electronic annotation; ISS sequence or structural similarity; NAS non-traceable author statement; TAS traceable author statement

Genes annotated directly (30):
- ACTL6A (actin like 6A): part of, IDA PMID:11078522; IDA PMID:29374058; IDA PMID:8804307; NAS PMID:8804307; 3 more
- ARID1A (AT-rich interaction domain 1A): part of, IDA PMID:11078522; IDA PMID:12200431; IDA PMID:8804307; NAS PMID:8804307; 4 more
- BRD9 (bromodomain containing 9): part of, IDA PMID:23644491; IDA PMID:29374058
- RB1 (RB transcriptional corepressor 1): part of, TAS PMID:19149898
- SMARCD1 (SWI/SNF related BAF chromatin remodeling complex subunit D1): part of, IDA PMID:11078522; IDA PMID:29374058; IDA PMID:8804307; NAS PMID:8804307; 2 more
- BICRAL (BICRA like chromatin remodeling complex associated protein): part of, IDA PMID:29374058; IBA; IEA
- BCL11B (BCL11 transcription factor B): part of, IDA PMID:23644491; IEA
- SMARCA2 (SWI/SNF related BAF chromatin remodeling complex subunit ATPase 2): part of, IDA PMID:11078522; IEA
- NCR1 (natural cytotoxicity triggering receptor 1): part of, ISS
- SMARCA4 (SWI/SNF related BAF chromatin remodeling complex subunit ATPase 4): part of, IDA PMID:10943845; IDA PMID:11078522; IDA PMID:11950834; IDA PMID:29374058; 4 more
- ACTB (actin beta): part of, NAS PMID:8804307
- PHF10 (PHD finger protein 10): part of, NAS PMID:8804307
- SMARCE1 (SWI/SNF related BAF chromatin remodeling complex subunit E1): part of, IDA PMID:11078522; IDA PMID:8804307; NAS PMID:8804307; IDA PMID:8895581; 2 more
- SMARCD2 (SWI/SNF related BAF chromatin remodeling complex subunit D2): part of, IDA PMID:8804307; NAS PMID:8804307; IBA; IEA
- DPF2 (double PHD fingers 2): part of, NAS PMID:8804307
- ARID1B (AT-rich interaction domain 1B): part of, IDA PMID:11734557; NAS PMID:8804307; IEA; IBA
- BCL7A (BAF chromatin remodeling complex subunit BCL7A): part of, IDA PMID:23644491; NAS PMID:8804307; IEA
- SMARCB1 (SWI/SNF related BAF chromatin remodeling complex subunit B1): part of, IDA PMID:11078522; IDA PMID:11950834; IDA PMID:8804307; NAS PMID:8804307; 2 more
- PBRM1 (polybromo 1): part of, IDA PMID:8895581; IBA
- SS18 (SS18 subunit of BAF chromatin remodeling complex): part of, IDA PMID:29374058
- ACTL6B (actin like 6B): part of, IDA PMID:8804307; NAS PMID:8804307; ISS; IBA; 1 more
- SMARCC2 (SWI/SNF related BAF chromatin remodeling complex subunit C2): part of, IDA PMID:10078207; IDA PMID:11078522; IDA PMID:8804307; NAS PMID:8804307; 3 more
- BICRA (BRD4 interacting chromatin remodeling complex associated protein): part of, IDA PMID:29374058; IBA; IEA
- BCL7C (BAF chromatin remodeling complex subunit BCL7C): part of, IDA PMID:23644491; NAS PMID:8804307; IEA
- BCL7B (BAF chromatin remodeling complex subunit BCL7B): part of, IDA PMID:23644491; NAS PMID:8804307; IEA
- SMARCD3 (SWI/SNF related BAF chromatin remodeling complex subunit D3): part of, NAS PMID:14701856; IDA PMID:29374058; IDA PMID:8804307; NAS PMID:8804307; 3 more
- ARID2 (AT-rich interaction domain 2): part of, IDA PMID:8895581
- SMARCC1 (SWI/SNF related BAF chromatin remodeling complex subunit C1): part of, IDA PMID:10078207; IDA PMID:11078522; IDA PMID:29374058; IDA PMID:8804307; 4 more
- BCL11A (BCL11 transcription factor A): part of, IDA PMID:23644491; IEA
- DPF3 (double PHD fingers 3): part of, NAS PMID:8804307

GO term: SWI/SNF complex
A SWI/SNF-type complex that contains 8 to 14 proteins, including both conserved (core) and nonconserved components; contains the ATPase product of the yeast SNF2 or mammalian SMARCA4/BAF190A/BRG1 gene, or an ortholog thereof.
Identifier: GO:0016514
Synonyms: SWI-SNF complex
Parent terms: is a SWI/SNF superfamily-type complex
